Organism: Mus musculus
Source: Gene Ontology annotations
Aspect: molecular function
Evidence codes: IDA direct assay; IEA electronic annotation; ISO sequence orthology

Genes annotated directly (1):
- Ldhd: enables, IDA (has input CHEBI:232384; has input CHEBI:232384) PMID:37863926; IEA; ISO

GO term: (2R)-2-hydroxycarboxylate dehydrogenase activity
Catalysis of the activity: a (2R)-2-hydroxycarboxylate + FAD + H+ = a 2-oxocarboxylate + FADH2.
Identifier: GO:0140174
Parent terms: is a (2R)-oxo-acid reductase activity
